# camkk2

Organism: Homo sapiens
Source: Harmonizome dataset GeneRIF Biological Term Annotations
Set type: biological term
Association: gene-biological term associations from literature-supported statements describing functions of genes
Measurement: association by literature curation

calcium/calmodulin-dependent protein kinase kinase 2, beta. The product of this gene belongs to the Serine/Threonine protein kinase family, and to the Ca(2+)/calmodulin-dependent protein kinase subfamily. The major isoform of this gene plays a role in the calcium/calmodulin-dependent (CaM) kinase cascade by phosphorylating the downstream kinases CaMK1 and CaMK4. Protein products of this gene also phosphorylate AMP-activated protein kinase (AMPK). This gene has its strongest expression in the brain and influences signalling cascades involved with learning and memory, neuronal differentiation and migration, neurite outgrowth, and synapse formation. Alternative splicing results in multiple transcript variants encoding distinct isoforms. The identified isoforms differ in their ability to undergo autophosphorylation and to phosphorylate downstream kinases. [provided by RefSeq, Jul 2012] (NCBI Entrez Gene Database, 10645)

Genes (4):
- CAMKK2 (calcium/calmodulin dependent protein kinase kinase 2)
- AR (androgen receptor)
- STK11 (serine/threonine kinase 11)
- PRKACA (protein kinase cAMP-activated catalytic subunit alpha)
